# Aspergillosis

Organism: Homo sapiens
Source: Enrichr library Rare Diseases AutoRIF ARCHS4 Predictions
Set type: genes associated with a disease
Resource: https://amp.pharm.mssm.edu/geneshot/

Genes (200):
ACSL1, ADA2, ADAM8, ADCY7, ADGRE2, ADORA2A, ADPRH, AMPD3, AOAH, AP5B1, APOBR, AQP9, ARAP1, ARHGAP30, ARRB2, BCL3, C1QC, C3AR1, C5AR1, CASP5, CCR1, CCR5, CCRL2, CD14, CD163,
CD274, CD4, CD40, CD53, CD68, CD86, CEBPB, CH507-9B2.1, CHST11, CLEC4E, CREG1, CSF1R, CTSB, CTSH, CTSS, CTSZ, CXCL16, CXCL3, CYBA, CYBB, CYTH1, CYTH4, DHX58, DOCK2, EFHD2,
EHD1, ELF4, ELL, EMILIN2, FCER1G, FCGR2B, FCGR2C, FCGRT, FERMT3, FGR, FLVCR2, FMNL1, FTL, GBP2, GMIP, GPR132, GPR84, GRAMD1A, GRN, HCK, HCLS1, HELZ2, HLA-A, HLA-B, HLA-DRB1,
HLA-E, ICAM1, IER3, IFI30, IFNGR2, IL10RA, IL17RA, IL1RN, IL27, IL6R, IRAK2, IRF1, IRF5, IRF7, ITGAM, ITGAX, LACTB, LAP3, LAPTM5, LCP1, LCP2, LGALS9, LILRA6, LILRB1, LILRB2,
LILRB3, LILRB4, LITAF, LSP1, LYN, MAN2B1, MAPKAPK2, MGAT1, MMP19, MOB3C, MPEG1, MSC, MX2, MYO1G, MYO9B, NCF2, NCKAP1L, NFKB1, NFKB2, NFKBIE, NINJ1, NOD2, NPL, OAS2, OASL,
OGFR, OSCAR, PARP10, PARP12, PARP14, PFKFB3, PIK3AP1, PIK3R5, PILRA, PIM3, PLAUR, PLCB2, PLEK, PLEKHO1, PLEKHO2, PPM1M, PPP1R18, PRKCD, PSAP, PTAFR, PTGS2, PTPN6, PTPRE, RAB7B, RAPGEF1,
RASSF5, RELB, RHOG, RNF19B, RPS6KA1, SBNO2, SIGLEC1, SIGLEC9, SIRPA, SLAMF7, SLC15A3, SLC2A6, SLC43A2, SOCS1, SOCS3, SOD2, SPHK1, SPI1, SQOR, SRC, STAT5A, STAT6, STX11, STXBP2, SUSD6,
TAP1, TBXAS1, TCIRG1, THEMIS2, TICAM1, TLR2, TLR4, TLR8, TMEM127, TNF, TNFAIP2, TNFAIP8, TNFRSF14, TNFRSF1B, TNIP1, TOM1, TRAF1, TRIM25, TYMP, TYROBP, UNC93B1, VASP, VAV1, ZC3H12A, ZNFX1
